Organism: Homo sapiens
Source: GenCC gene-disease validity submissions

Genes (1):
- NDUFS2 (NADH:ubiquinone oxidoreductase core subunit S2): strong (autosomal recessive, Ambry Genetics); strong (autosomal recessive, Labcorp Genetics (formerly Invitae)) PMID:121218 PMID:11220739; limited (unknown, Labcorp Genetics (formerly Invitae)) PMID:28031252; definitive (autosomal recessive, G2P) PMID:9585441 PMID:11220739; 1 more

Disease: mitochondrial complex I deficiency, nuclear type 6
Identifier: MONDO:0032611
